Organism: Saccharomyces cerevisiae S288C
Source: Gene Ontology annotations
Aspect: cellular component
Evidence codes: IDA direct assay

Genes annotated directly (6):
- CDC3 (septin CDC3): located in, IDA PMID:8791410
- SYP1 (Syp1p): located in, IDA PMID:11014808
- GLC7 (type 1 serine/threonine-protein phosphatase catalytic subunit GLC7): located in, IDA PMID:10747092
- CDC11 (septin CDC11): located in, IDA PMID:8791410
- AFR1 (Afr1p): located in, IDA PMID:7823940
- CDC10 (septin CDC10): located in, IDA PMID:18552279

GO term: mating projection base
The region where the mating projection meets the bulk of the cell, in unicellular fungi exposed to mating pheromone.
Identifier: GO:0001400
Parent terms: is a cellular anatomical structure; part of mating projection
